GO term: positive regulation of flagellated sperm motility
Species: Gallus gallus
Database: Gene Ontology annotations
Description: Any process that activates or increases the frequency, rate or extent of flagellated sperm motility.
Identifier: GO:1902093
Parent terms: is a positive regulation of cilium movement; is a regulation of flagellated sperm motility; is a positive regulation of cilium-dependent cell motility; is a positive regulation of reproductive process
Regulates: positively regulates flagellated sperm motility
Aspect: biological process
Evidence codes: IBA biological aspect of ancestor; IEA electronic annotation

Genes annotated directly (2):
- CFAP69 (cilia and flagella associated protein 69): involved in, IBA; IEA
- PRDM14 (PR/SET domain 14): involved in, IEA
